# Coffin-Siris syndrome 6

Organism: Rattus norvegicus
Source: Rat Genome Database disease ontology annotations
Evidence codes: ISO sequence orthology

A Coffin-Siris syndrome that is characterized by short stature, sparse hair, mild to severe intellectual disability, coarse facial features, and variable behavioral anomalies and that has material basis in heterozygous mutation in the ARID2 gene on chromosome 12q12.

Genes annotated directly (2):
- Gigyf1 (GRB10 interacting GYF protein 1): ISO from ClinVar PMID:25741868
- Arid2 (AT-rich interaction domain 2): ISO from OMIM; ISO from ClinVar PMID:25741868

Identifier: DOID:0080297
Synonyms: ARID2-RELATED BAFOPATHY; ARID2-RELATED CONDITION; ARID2-RELATED DISORDERS; CSS6
Parent terms: is a Coffin-Siris syndrome
